microRNA set: GO0051771 negative regulation of nitric oxide synthase biosynthetic process
Species: Mus musculus
Database: miEAA, miRWalk GO mature

microRNAs (2):
- mmu-miR-30e-5p
- mmu-miR-7b-5p
